ethanolamine transport
Dictyostelium discoideum, Gene Ontology annotations

The directed movement of ethanolamine into, out of or within a cell, or between cells, by means of some agent such as a transporter or pore. Ethanolamine (2-aminoethanol, monoethanolamine) is an amino alcohol that occurs widely in living organisms as a constituent of certain types of phospholipids, such as phosphatidylethanolamine.

Identifier: GO:0034229
Synonyms: 2-aminoethanol transport; monoethanolamine transport
Parent terms: is a amine transport; is a organic hydroxy compound transport
Aspect: biological process
Evidence codes: ISS sequence or structural similarity

Genes annotated directly (1):
- slc44a2 (solute carrier family 44 protein member 2): involved in, ISS
